Organism: Homo sapiens
Source: Rat Genome Database disease ontology annotations
Evidence codes: EXP inferred from experiment; IAGP association of genotype and phenotype; IEP expression pattern; ISO sequence orthology

Genes annotated directly (31):
- COMMD1 (copper metabolism domain containing 1): EXP from CTD PMID:22879914
- SHC1 (SHC adaptor protein 1): ISO PMID:15375560
- ATOX1 (antioxidant 1 copper chaperone): EXP from CTD PMID:25053573
- CCS (copper chaperone for superoxide dismutase): EXP from CTD PMID:25053573
- VWF (von Willebrand factor): IEP PMID:25715487
- ATP7A (ATPase copper transporting alpha): EXP from CTD PMID:25053573
- SOD1 (superoxide dismutase 1): EXP from CTD PMID:25053573
- CASP3 (caspase 3): EXP from CTD PMID:22879914
- KRT7 (keratin 7): EXP from CTD PMID:22879914
- PHKA2 (phosphorylase kinase regulatory subunit alpha 2): IAGP from ClinVar PMID:10330341
- CAT (catalase): EXP from CTD PMID:25053573
- KIT (KIT proto-oncogene, receptor tyrosine kinase): ISO PMID:24331700
- MET (MET proto-oncogene, receptor tyrosine kinase): EXP from CTD PMID:22879914 | severity, IEP PMID:8778194
- HGF (hepatocyte growth factor): EXP from CTD PMID:22879914
- MIR21 (microRNA 21): IEP PMID:21749846
- COX17 (cytochrome c oxidase copper chaperone COX17): EXP from CTD PMID:25053573
- MT1A (metallothionein 1A): EXP from CTD PMID:25053573
- SMAD2 (SMAD family member 2): EXP from CTD PMID:22879914
- GNMT (glycine N-methyltransferase): EXP from CTD PMID:19146867
- MKI67 (marker of proliferation Ki-67): EXP from CTD PMID:22879914
- PLAT (plasminogen activator, tissue type): IEP PMID:1909901
- TGFB1 (transforming growth factor beta 1): EXP from CTD PMID:22879914
- PIK3CD (phosphatidylinositol-4,5-bisphosphate 3-kinase catalytic subunit delta): IAGP from ClinVar PMID:28492532
- IFNA2 (interferon alpha 2): EXP from CTD PMID:15516819
- GPX1 (glutathione peroxidase 1): EXP from CTD PMID:25053573
- NOS2 (nitric oxide synthase 2): ISO PMID:21947361
- DMD (dystrophin): IAGP from ClinVar PMID:16770791
- KRT19 (keratin 19): EXP from CTD PMID:22879914
- CP (ceruloplasmin): EXP from CTD PMID:25053573
- STAT3 (signal transducer and activator of transcription 3): EXP from CTD PMID:22879914
- ACTA2 (actin alpha 2, smooth muscle): EXP from CTD PMID:22879914

Further genes annotated to more specific terms (146):
CXCL10, UBE2L3, IL13, CXCL8, ZC3H12A, IL10, GSTM1, NFKB1, MIR22, FOXP3, MBL2, ZFHX3, CLEC4M, SMAD4, IL21, HLA-DQB1, CRP, BIRC3, GPT, CLDN1, KIR2DL2, HLA-DRB1, CD274, CD163, CYP2E1,
IL12A, KRT8, CD209, GSTT1, PPARA, SLC6A4, PPP1R15A, IL17D, TLR3, STAT4, HLA-DQA1, IL2, GGT1, HLA-C, KIR3DL1, CCND2, SLC11A1, VDR, TLR9, LEPR, SPP1, MX1, IL4, CYP27B1, NFKBIA,
TERT, IL27, ITGB6, PDCD1LG2, CYP2D6, TNFAIP3, LEP, IFNL3, MIR146A, LPAR1, IL22, ABCB11, IL5, PRF1, ADAR, HP, KEAP1, IL33R, IL32, VEGFA, IL18, PDCD1, EIF2AK3, MPL, MIR885,
CCN2, C2, IL33, USP18, CCL4L2, CCND1, KLRK1, CD226, APOE, XRCC1, CEMIP2, TLR2, HLA-DPB1, ANG, F2, TNF, NCR3, IGF2, ABCB1, STAT2, HLA-DPA1, C1S, PRDX5, APOA1, TLR4,
ALDOB, JAK1, LGALS3, TNFSF13B, HMGCR, IFNL4, TNFRSF1A, PDIA3, HRAS, MIR223, ACE, IFNG, PLAU, NCR1, MIR155, IL6, CCR5, IDO1, PRDM1, AURKA, GPT2, AICDA, CXCL1, KLRC1, ISG15,
FASLG, ADIPOQ, ABCA1, MIR107, FAS, STING1, CCL5, KIR3DS1, TAP1, IL12B, ABCC2, CTLA4, IFNL1, MIR122, DNASE1, CCL2, KRT18, CD1D, CPT1A, ITIH4, IL9

Disease: Chronic Hepatitis
INFLAMMATION of the LIVER with ongoing hepatocellular injury for 6 months or more, characterized by NECROSIS of HEPATOCYTES and inflammatory cell (LEUKOCYTES) infiltration. Chronic hepatitis can be caused by viruses, medications, autoimmune diseases, and other unknown factors.
Identifier: DOID:9008510
Synonyms: chronic active hepatitis; chronic persistent hepatitis; cryptogenic chronic hepatitis
Parent terms: is a hepatitis
Child terms with annotated genes: drug-induced hepatitis (5); autoimmune hepatitis (41); Chronic Hepatitis C (97); Chronic Hepatitis B (72)
